Organism: Mus musculus
Source: Mouse Genome Informatics, Mammalian Phenotype annotations of single-gene genotypes

Genes whose perturbation gives this phenotype (5):
- Chordc1 (cysteine and histidine rich domain containing 1): Chordc1<tm1Mbra>/Chordc1<tm1Mbra> PMID:20230755
- Cops5 (COP9 signalosome subunit 5): Cops5<tm1Jka>/Cops5<tm1Jka> PMID:15299027
- Pold3 (polymerase (DNA-directed), delta 3, accessory subunit): Pold3<em1Linl>/Pold3<em1Linl> PMID:29447390
- Slc38a4 (solute carrier family 38, member 4): Slc38a4<em#Smtb>/Slc38a4<+> PMID:31570606; Slc38a4<em#Smtb>/Slc38a4<em#Smtb> PMID:31570606
- Tada3 (transcriptional adaptor 3): Tada3<tm1.2Viba>/Tada3<tm1.2Viba> PMID:22736770

Phenotype: abnormal trophoblast giant cell proliferation
abnormality in the expansion rate of the trophoblast giant cell population by cell division
Identifier: MP:0010039
Parent terms: is a abnormal cell proliferation; is a abnormal placenta physiology
